response to steroid hormone
Macaca mulatta, Gene Ontology annotations

Any process that results in a change in state or activity of a cell or an organism (in terms of movement, secretion, enzyme production, gene expression, etc.) as a result of a steroid hormone stimulus.

Identifier: GO:0048545
Synonyms: response to steroid hormone stimulus
Parent terms: is a response to hormone; is a response to lipid
Child terms with annotated genes: response to corticosteroid (34); response to progesterone (10); cellular response to steroid hormone stimulus (74)
Aspect: biological process
Evidence codes: IBA biological aspect of ancestor; IEA electronic annotation

Genes annotated directly (1):
- ABCA2 (ATP binding cassette subfamily A member 2): involved in, IEA

Genes annotated directly: involved in, IBA (5):
JUND, JUNB, PAQR8, PAQR7, JUN

Further genes annotated to more specific terms (91):
A0A1D5RF97, ABHD2, ADTRP, AKR1C1, ANXA1, AR, ATP1A1, ATP1A2, ATP1A4, C1H1orf116, CALCOCO1, CALCR, CASP9, CCDC62, CST11, DDX17, DDX5, ESR1, ESR2, ESRRA, ESRRB, ESRRG, GHRHR, GOT1, GPER1,
GSK3B, HNRNPU, IL10, IL1RN, IL6, KDM3A, KDM4C, KLF9, LOC711440, LOC722315, MED1, NCOA1, NEDD4, NEUROD1, NKX3-1, NR1H3, NR2E3, NR3C1, NR3C2, OR51E2, PADI2, PARK7, PCK1, PCK2, PGR,
PHB1, POU4F2, PPARA, PPARD, PPARGC1B, REST, RHOXF1, RWDD1, RXRA, RXRB, RXRG, SAFB, SLC12A3, SLIT2, SLIT3, SOX30, SRC, SSTR2, SSTR4, SSTR5, STK39, TFAP4, TFPI, TGFB1, TGFB2,
TGFB3, TMF1, TNF, TRIP4, UBE3A, UBR5, URI1, VPS54, WBP2, WNK4, YAP1, ZDHHC7, ZFP36, ZFP36L1, ZFP36L2, ZMIZ1
